# GO0046849 bone remodeling

Organism: Homo sapiens
Source: miEAA, miRWalk GO mature

microRNAs (29):
hsa-miR-940, hsa-miR-26a-5p, hsa-miR-107, hsa-miR-326, hsa-miR-106a-5p, hsa-miR-628-3p, hsa-miR-196a-5p, hsa-miR-96-5p, hsa-miR-34a-5p, hsa-miR-25-3p, hsa-miR-17-5p, hsa-miR-155-5p, hsa-miR-335-5p, hsa-let-7c-5p, hsa-miR-1-3p, hsa-miR-181c-5p, hsa-miR-221-3p, hsa-miR-34b-3p, hsa-miR-7-5p, hsa-miR-16-5p, hsa-miR-92a-3p, hsa-miR-27b-3p, hsa-miR-183-5p, hsa-miR-26b-5p, hsa-miR-181a-5p,
hsa-miR-130b-5p, hsa-miR-34c-5p, hsa-miR-744-5p, hsa-miR-193b-3p
